ABC-type sterol transporter activity
Homo sapiens, Gene Ontology annotations

Enables the transfer of a solute or solutes from one side of a membrane to the other according to the reaction: ATP + H2O + sterol(in) = ADP + phosphate + sterol(out).

Identifier: GO:0034041
Parent terms: is a ATPase-coupled lipid transmembrane transporter activity; is a ABC-type transporter activity
Aspect: molecular function
Evidence codes: IBA biological aspect of ancestor; IDA direct assay; IEA electronic annotation

Genes annotated directly (2):
- ABCG1 (ATP binding cassette subfamily G member 1): enables, IDA PMID:17408620; IBA
- ABCG4 (ATP binding cassette subfamily G member 4): enables, IBA; IEA
